microRNA set: cellular response to interferon-beta (GO:0035458)
Species: Rattus norvegicus
Database: miEAA, GO Annotations indirect mature

microRNAs (4):
- rno-let-7a-5p
- rno-miR-1-3p
- rno-miR-133a-3p
- rno-miR-181d-3p
